# LIN7C

Organism: Homo sapiens
Source: miEAA, NPInter mature

microRNAs (81):
- hsa-miR-4282
- hsa-miR-488-3p
- hsa-miR-4262
- hsa-miR-873-5p
- hsa-miR-2052
- hsa-miR-4310
- hsa-miR-380-3p
- hsa-miR-761
- hsa-miR-4291
- hsa-miR-181b-5p
- hsa-miR-548t-5p
- hsa-miR-130a-3p
- hsa-miR-1283
- hsa-miR-4275
- hsa-miR-922
- hsa-miR-373-3p
- hsa-miR-203a-3p
- hsa-miR-136-3p
- hsa-miR-34a-3p
- hsa-miR-224-3p
- hsa-miR-3065-3p
- hsa-miR-374a-3p
- hsa-miR-362-3p
- hsa-miR-3145-3p
- hsa-miR-199b-3p
- hsa-miR-548b-3p
- hsa-miR-802
- hsa-miR-548d-3p
- hsa-miR-16-2-3p
- hsa-miR-146a-3p
- hsa-miR-495-3p
- hsa-miR-499a-3p
- hsa-miR-1197
- hsa-miR-124-3p
- hsa-miR-433-3p
- hsa-miR-548c-3p
- hsa-miR-500b-5p
- hsa-miR-1179
- hsa-miR-548p
- hsa-miR-410-3p
- hsa-miR-135b-3p
- hsa-miR-3133
- hsa-miR-181a-3p
- hsa-miR-181d-5p
- hsa-miR-548k
- hsa-miR-1256
- hsa-miR-330-3p
- hsa-miR-656-3p
- hsa-miR-573
- hsa-miR-1183
- hsa-miR-195-3p
- hsa-miR-3149
- hsa-miR-155-3p
- hsa-miR-548w
- hsa-miR-548n
- hsa-miR-3163
- hsa-miR-548x-3p
- hsa-miR-381-3p
- hsa-miR-186-3p
- hsa-miR-214-3p
- hsa-miR-645
- hsa-miR-548j-5p
- hsa-miR-646
- hsa-miR-192-3p
- hsa-miR-215-5p
- hsa-miR-616-3p
- hsa-miR-942-5p
- hsa-miR-500a-3p
- hsa-miR-590-3p
- hsa-miR-20a-3p
- hsa-miR-182-3p
- hsa-miR-1251-5p
- hsa-miR-561-3p
- hsa-miR-889-3p
- hsa-miR-181c-3p
- hsa-miR-199a-3p
- hsa-miR-126-3p
- hsa-miR-4255
- hsa-miR-300
- hsa-miR-4272
- hsa-miR-146b-3p
